Organism: Homo sapiens
Source: Enrichr library Virus-Host PPI P-HIPSTer 2020
Set type: human proteins that interact, or are predicted to interact, with a virus or viral protein
Resource: http://phipster.org/

Genes (32):
ARHGEF4, ARRB2, B2M, CD8A, ELAVL1, FN1, GRB2, HFE, HLA-B, HLA-C, ITGA4, KIR3DS1, LILRB1, LILRB2, MICA, MICB, NPM1, PFAS, SFN, SMAD3, SRC, STARD5, STAT1, STAT3, TTN,
VCAM1, YWHAB, YWHAE, YWHAG, YWHAH, YWHAQ, YWHAZ

Gene list: Human betaherpesvirus 5 membrane glycoprotein UL16 (gene: UL16)
